Organism: Mus musculus (genes given as human orthologs)
Source: Harmonizome dataset Allen Brain Atlas Adult Mouse Brain Tissue Gene Expression Profiles
Set type: tissue
Association: gene-tissue associations by differential expression of gene across tissues
Measurement: gene expression by in situ hybridization

High expression (657):
DCAKD, DGKI, KMT5A, TRIM65, FBXO21, RCC2, NAPA, DGAT2, KLHL22, KCTD21, RAB7A, SLC11A1, CLVS2, SETD3, WAC, EZH1, UMPS, BZW1, SBF1, MED17, GNGT2, SLC25A51, VPS13C, TNFRSF25, DCTN2,
LY6D, TAB2, STAG2, HDAC1, EHD1, EIF3A, METTL8, GALNT17, C1QL2, NSMCE4A, SPON1, NGRN, PTPRS, CERS6, FABP4, RANBP6, TDP1, FNIP2, TARDBP, ZMYND19, CYP2C9, KDM4C, RGS16, KYNU, CWC27,
SNX15, ERCC1, DHX32, PEA15, POLG, ARCN1, MEGF9, KLHL32, NT5DC3, SAFB2, SLC44A5, TRIM11, DLST, CIITA, UBALD2, PLK5, BLTP2, CPD, ACOT13, TAFA4, TRIT1, PTGER3, ABHD13, MSL2, OR52B4,
ZSWIM4, MED25, PIP5K1A, KLRG2, NEDD8, ATXN7L2, UBE2D1, MPHOSPH10, SORBS1, TIAL1, LRRN2, CYP7B1, REV1, NUP85, RNF169, PRDM15, MARCHF9, KBTBD2, REEP2, ZMYND8, RAMP3, PDS5A, TBC1D22A, SKIC2, IPPK,
KDELR1, NSUN7, BCL7A, FNDC4, SLC7A14, LRRTM4, ARSJ, INTS13, STX5, PDZD11, BABAM2, GATAD2B, GPR12, CDC23, DDX41, FAM110B, RBM15, PPP2R5D, WDR43, CRLF1, SMARCC2, TASOR, IFT57, TBP, SLC25A21,
DHX35, EIF4G1, CD47, NOL4L, TENT4B, SULT6B1, NUP37, NEIL1, TCEAL7, KLF13, MB21D2, METTL5, PHIP, TTC13, MRPL3, PEX26, ADARB1, NUDT3, DLX4, SLC50A1, EDEM2, KCNC2, MLLT3, TMPRSS3, SPOCK3,
TGFBR3, TIMMDC1, OR9Q1, SCUBE2, LRRTM1, ERBIN, TFEB, TANGO2, CACNA1C, EIF3H, NARF, TCP11L2, CLK4, ZNF804A, KRT18, DCLK2, TTF2, PCP4, DRD3, PRKCD, SLITRK3, CHML, CCBE1, IRAK1BP1, PDCD1,
RELCH, ADARB2, FYN, BRPF1, CNKSR2, TTC19, CRYGS, IRAG1, ANXA6, RSL1D1, TLCD4, ARL8A, IFT20, BORCS5, DHX33, MTMR12, NXT2, EPHA7, SLC24A2, TOGARAM1, STARD7, FOXO1, MTFP1, DSP, SLC66A2,
BOK, DOCK11, IL1RAP, SAMM50, WDR91, PPFIA2, SEC24D, ITM2B, ELL, LZTR1, NSMF, SYT9, CBFB, TMEM131, COQ8A, CYS1, NDUFAF4, ARPC2, SACK1G, GNG10, KCNU1, SENP1, CTNND1, ZNF335, DMRTA1,
AP3D1, FOXRED2, POP7, BANP, NUP133, PKP2, GFOD1, EXTL3, RRAS, UBE2U, MSL1, TYK2, SNTB2, KCNK15, PDP1, RPH3A, HMG20A, PLEKHG1, ZNF277, SIPA1L3, GABRA4, MIB2, GBA2, BCCIP, SIAH1,
ADAMDEC1, ZNF235, BOD1L1, NDUFAF3, MYO5C, SLC35E2B, CHRNA4, ZDHHC22, HAGH, PRKG2, LHFPL6, PTPRJ, BCL2L13, GPR34, GGT7, IFT140, ADAMTS19, FAM163B, RASL10A, CYP46A1, B4GALT4, FOXK1, TNC, CCDC85A, SLC44A2,
CARMIL1, AHDC1, ARID4A, FAM161B, LRTM2, PROX1, SRPK1, SPATC1L, SMAD3, KATNA1, GPN1, SLC39A6, YPEL4, ST7, TDO2, GTSF1, GLRX2, NLRP2, UNC79, CRMP1, NDUFS3, NUDT13, TSPAN14, KLHL2, NOP58,
NTNG1, GRID2IP, CAVIN3, SLC25A53, CSTF2T, NDUFS4, SPNS2, MLF2, PTPN4, FLAD1, OSBPL2, GTPBP10, UNC5C, TELO2, SHISA9, AGFG1, TP63, ARV1, ANKRD40, KCTD6, NTF3, CCAR1, SREK1, ZNF566, ADNP2,
MFAP3, PUF60, TRPC6, SSMEM1, CCK, SH3GL1, DBNDD2, PTPN3, ZCCHC7, PARP2, PABIR1, EPHA8, DERL1, REG1B, SLC24A3, GCDH, RBPJL, CCDC136, RNASE12, CADM2, CD109, DCPS, MTERF1, ZC4H2, PPP1R13B,
LCT, GABBR2, LONP1, MED12L, DPY19L2, ZNF565, PPP6R2, PALM2AKAP2, DAPK1, MFN2, ZKSCAN1, VPS45, TOP1, OXCT1, OR52B2, PCDHA13, ADGRA1, ZMAT4, CPOX, SCX, RHOB, MFSD8, SIRT7, AK4, CTR9,
TMEM8B, ARL2BP, CSDE1, MINDY3, CPSF6, SMOC2, TNRC6C, PCDHB8, ARHGAP20, SPICE1, NFAM1, CAP2, C8orf76, UBXN1, BPIFB3, WFIKKN1, ADAM15, ZNF646, THG1L, PDCD2L, CRTC1, GABRD, SF3B3, DIXDC1, CTTN,
NLN, RAB37, RICTOR, BAG4, TIAM1, ACBD7, UBE2I, CLMN, PPP1R21, NASP, DPM1, PPP1R11, SOCS6, IGF1R, AQP3, SLC4A7, YOD1, DIMT1, FBXO9, EPHA3, OLFM4, PEAK1, TMEM108, KDM3B, EMG1,
MARK3, B3GALT4, PCGF6, DUSP19, TAF2, TIPE3, TANC1, MYNN, KCNJ3, SHANK3, YEATS4, RASL11A, SPATA2, MAT2A, ARL6IP1, WDR54, PCDHGB4, MRPL30, PABPC5, ST6GALNAC3, STRBP, SCN2B, RBM26, RBMX, MED16,
SEPHS2, KCTD5, MMD2, ERO1B, ATP2B3, CACNB2, SHPRH, MRI1, ITGA7, MPRIP, RAD52, UNC5A, SAP30BP, DHX40, CCDC12, SFMBT1, PCMTD2, RORA, RPS6KA2, SAMD5, SCTR, TXK, IFITM5, POLR1F, ADGRB3,
BOP1, ZPLD1, SACK1C, ZKSCAN3, MTCH1, LEF1, PDAP1, STUM, CNOT8, NELL1, TIA1, TMEM38A, TRIM32, QTRT1, SHISAL1, MTG2, COL22A1, RGS7, TTC5, RNF112, RNF8, MRPS9, HTR4, TFF1, VAC14,
ARL5C, HSH2D, TTLL6, MED13, DHRS7B, VEGFD, LRP2, AEBP2, RNF114, C19orf38, SYT7, GSS, TNNT1, RWDD4, FBXL14, OTUB2, KLC3, CDC42SE1, MAP2K4, STX2, NRN1, ORAI2, CWH43, CHRNB2, LRRC7,
RDH16, SUSD4, TBC1D20, BMPR1A, FABP1, SLC29A1, DAGLA, NFE2L3, TADA1, INPP5A, SCAI, PHKA2, GJC1, GRM1, HAUS5, ACTL9, ZBTB17, CDH9, AFAP1, KHDRBS1, RYR1, DPF3, NIN, FHIP1A, NDUFB7,
PLEC, RUMY1, ELK1, ZFAND2B, ARK2N, ZNF706, CLEC16A, SNRPA1, WNK2, PRSS33, VPS13B, TSSK1B, NOXRED1, TSPOAP1, LMNTD2, EMSY, CRY1, CHD3, USP13, TNFAIP6, RBPMS, MSH5, TRPS1, SSRP1, ZNF644,
CDC42BPA, RALGAPA2, CCAR2, CLOCK, PPAT, SLC39A2, PPP3CC, PARP6, RCSD1, AKAP13, CDC40, IGSF23, ANKRD34C, U2SURP, GLMN, ZNF280D, CTSF, IL1R1, PSMA1, KIF20A, PTPRE, HDGFL2, SPTLC2, CAPN13, TNFRSF18,
RELL1, GCKR, TSC2, ELMO1, GPBP1, MAPK7, CDKL3, MCM4, JMJD6, CARNMT1, IGHMBP2, ZNF689, SUN1, ABHD17C, UQCC4, C16orf96, OR52L1, ENOPH1, UBR7, RTTN, SYDE1, GON4L, FLNB, RPL22, SPRED2,
WDR64, METAP2, KCNJ9, SHARPIN, CGAS, RNF19A, SEMA5A, DLC1, TBC1D22B, ANAPC1, CSF2RA, TCF7L2, CDYL, ESYT2, MTMR1, HEY1, C1orf162, XYLT2, TMEM150A, DUSP12, ARL3, SH2D6, EML3, RBM22, RPGR,
SYNE4, ZFAT, ADAMTS15, RTN1, ACTBL2, NFKBIL1, SENP2

Low expression (479):
VAT1L, RHBDF1, RPAP1, CCDC83, ARHGAP26, IFIT1, LOC100132146, COL5A2, SLC37A1, LOC81691, P2RY10, SLC44A4, CD96, COX4I2, GUCY2C, RAB22A, CCL1, CBLC, GOLGA7B, DDIT4L, FOSL1, ACE, DNAJB12, UTRN, ANXA4,
GMDS, TSHZ2, GK5, CNTLN, AOX1, LAIR1, REX1BD, PLET1, PCSK9, NEGR1, FOXD1, SBNO1, RIDA, FGD6, CLEC12A, MMP11, CNR1, SPATA31F1, CDH18, B4GALT6, TRIQK, MASP2, WASHC1, ERAP1, GNG11,
ESS2, UBL5, ING5, ZSWIM3, ELOC, GUCY1A1, ARHGDIG, KCNK13, CLU, TOR4A, CDKN1A, ABCB4, ZBED5, A4GALT, C10orf71, CRH, IDO1, BMP2K, SLC7A5, SUPT6H, MPPE1, PARM1, SERPINI1, CD200R1, COL6A1,
CCN2, SYNC, TAP2, SDF2, ADAM33, CMC2, LMBR1L, TENT5D, KCNIP1, FRG1, GMFB, C12orf71, RPN1, MOB3B, TMEM160, PLAAT5, ITGA2B, SCAMP3, REST, FANCD2OS, MCRIP2, TMED4, OMG, PCSK1N, LAT2,
MAPK15, IMPA2, DNASE2, ZNF780A, DNER, KCNV2, CLEC1B, CNDP1, STAC2, SMPD1, VMO1, SCPEP1, KCNMB1, PDIA3, RGS10, INSL5, JAM2, SLC32A1, SHH, DNAAF6, DBT, GREB1L, EDEM1, NYNRIN, SEMA3A,
KCNT1, LOX, CD300LF, S100A10, ERP29, TERB1, FHL1, LIMS1, CLDN9, SNRPD2, CASS4, BLTP3A, PRELP, CMTM7, PAX9, RFXANK, DRC10, SNX5, GAD2, SLC25A31, IDS, HDC, MAN1A1, P2RY14, ARL5A,
EPS8L3, RGSL1, TNPO1, SCARF1, NTRK2, CMIP, COA4, THTPA, RAX, GNPDA2, SYTL5, SNX27, ZNF474, PNRC2, DAD1, EPX, TRPC4AP, ENPP2, BRD8, ALDH1L2, ZDHHC19, GAL, PPP2R1B, DLX1, FGF6,
SP7, KLHL25, TCHHL1, LDOC1, FAM76B, ALKBH1, GRM3, PKIG, ADAMTSL5, FOSL2, ADGRL2, RUBCNL, CD300LG, MCOLN3, ATP6V1B2, PCTP, DMTF1, TRIM66, SCG3, CMTM4, OOEP, CEP68, USP35, YIF1A, RIOK1,
SLC47A1, SLC33A1, NDP, STX1B, ATP5IF1, PDGFD, DSC3, ITFG1, CCR8, HOXD8, HSPA13, URGCP, CTSS, SRGAP3, NEK2, LILRB3, CCN4, SDC2, FOXB1, CFAP54, NAT8, TMEM97, SIX1, TAX1BP1, BOC,
SLC27A2, SPRR1A, TINAGL1, HLCS, IHH, PDIA2, ALDH9A1, ARRB1, EPB41L1, ACTR3, TMEM234, ZNF516, PIERCE2, DOK1, THAP2, G6PC3, DLX2, GNA14, GAD1, GRID2, HOXA6, PDZD7, C8orf82, TMEM53, STOM,
CRIPTO, MEIS2, RHOQ, DAPL1, CEBPE, HLA-DQA1, LGALS1, ADAM2, DNAH14, KDM5D, MEST, GPR176, TTC3, RAI14, CAPZA3, WNT16, TMEM94, SLC9B2, PTCHD1, ALCAM, DDX42, TMCC2, NSUN6, CROCC, ATP6V1C1,
TGIF2LX, FBN2, OLFML1, TBC1D25, MMRN2, CAMSAP3, GALNTL6, XKR8, GHR, DTNBP1, CSK, VPS37A, SLCO1A2, BMP8A, RIPPLY3, BIVM, KCNQ4, AURKC, PNPLA2, NPHS2, ZNF879, IGSF5, MAP2, TLX2, SLBP,
NUP43, TCP11L1, CPTP, ALDH2, PID1, TMEM176A, DND1, ERMAP, LRIT1, ORMDL2, POLH, LOC102723899, ITGA10, ORMDL3, EIPR1, COQ4, PRXL2B, GSTM1, SHCBP1L, ADCY7, AVL9, IGFBPL1, GPRIN2, IGFBP6, BAIAP2L1,
ANGPT1, PMCH, CFAP68, FOXA1, FGFRL1, LIFR, C12orf60, MT-ND3, FAM162A, VIT, DLK1, RIMKLB, NTN1, GPR37, VANGL2, GRIN3B, AMPD1, CDH7, IQSEC3, CLDN6, PILRB, KIF23, XCR1, HSPB2, EMC6,
ZDHHC2, ESYT3, TMEM120B, INPP5F, ELOVL2, ECEL1, CADM1, SYTL2, GJD2, VKORC1L1, GALNT1, ERBB4, SLC35B2, BEST2, LASP1, AGRP, GNG5, STARD5, TEX36, GABRA6, TMEM117, TBX3, GFI1, GARIN5A, SQLE,
CEP41, FLT1, CFAP74, NDUFAF2, PIGV, TGFB1I1, SH3RF1, TAS2R41, SF3A1, SPP1, GARIN2, PFN2, CYP7A1, COL6A2, PON3, SMPDL3A, LHX4, MAP2K1, ABHD11, MEFV, GABRG2, PADI4, SCNN1G, SPAG1, SESN3,
CDK5RAP1, TMEM218, SLC5A11, MLC1, KPLCE, KLHDC8B, ABCC6, MKRN1, STXBP1, CXCL16, RPL5, FER1L5, ANAPC13, PGRMC1, ACSL5, SGSM1, EXO5, SCG2, ULBP1, CCNH, FXYD6, RHBDL3, FDFT1, MAP2K3, PCGF1,
CDH1, DOP1B, EPB41L5, OS9, GPR85, TTC12, SPCS2, SFRP1, QNG1, BNIP3L, FDX1, NPFF, SST, SPG7, BCR, ZBP1, C1orf52, FAM124B, NR5A1, CDH3, NDRG3, RPS2, LSM12, RADIL, HTR2A,
KANK2, ZG16, CCDC54, KNL1, SMAP2, FGF19, KLF1, TRIB1, HIP1, PUS3, MIF, GNG13, SLC16A4, DPYSL4, PTH1R, DCBLD1, BSG, TMA16, ARHGEF16, C12orf43, LOC100507656, CD5L, CNIH1, CCDC180, C1orf115,
SGCD, SH2D1B, PLBD1, ASCC3

Set: Lateral posterior nucleus of the thalamus
